Organism: Homo sapiens
Source: Harmonizome dataset DrugBank Drug Targets
Set type: drug
Association: protein-drug associations by manual literature curation
Measurement: association by literature curation

Genes (7):
ABCB1 CYP11B1 CYP2C19 CYP2C9 CYP3A4 CYP3A5 CYP3A7

Gene set: Fluconazole
A member of the class of triazoles that is propan-2-ol substituted at position 1 and 3 by 1H-1,2,4-triazol-1-yl groups and at position 2 by a 2,4-difluorophenyl group. It has been shown to exhibit antifungal activity. (Chemical Entities of Biological Interest Ontology, CHEBI_46081)
Link: http://www.drugbank.ca/drugs/DB00196
